# Immune response to tuberculosis

Organism: Homo sapiens
Source: Harmonizome dataset WikiPathways Pathways 2024
Set type: pathway
Association: protein-pathway associations from curated pathways
Measurement: association by literature curation

Genes (22):
OAS1 IRF9 STAT1 TAP1 IFNGR2 IFNGR1 MX1 PSMB8 SOCS1 PIAS1 JAK2 IFI35 JAK1 IRF1 IFNAR2 STAT2 IFIT3 IFIT1 TYK2 IFNAR1 IFITM1 PTPN2

Link: https://www.wikipathways.org/pathways/WP4197.html
